Gene list: Chorea
Species: Homo sapiens
Database: Harmonizome dataset DisGeNET Gene-Phenotype Associations
Description: Chorea is a movement disease characterized by brief, quasi-purposeful, irregular contractions that are not repetitive or rhythmic, but appear to flow from one muscle to the next. (Experimental Factor Ontology, EFO_0004152)
Link: https://www.disgenet.org/browser/0/1/0/C0008489
Set type: phenotype
Association: gene-phenotype associations curated from genetic association studies
Measurement: genetic association by data aggregation from genome-wide association and other genetic association studies

Genes (161):
SLC9A6, SGCE, PRNP, SLC45A1, WASHC4, MED17, CARS2, SMUG1, ADA2, KDM5B, LINS1, SCO2, CC2D1A, CHMP1A, APTX, SLC2A1, MYORG, GAMT, GPR88, AIMP1, OPA3, CRADD, CTDP1, PDE2A, UBA5,
GNAO1, MRE11, ADCY5, JPH3, METTL23, UBTF, PHIP, MT-ND4, PIGC, CLIP1, HTT, SARS1, FBXO7, MECR, RSRC1, SLC18A2, MAN1B1, ZNF142, HNMT, NDST1, KCNA1, KIF5A, KIF1C, PSAP, CRBN,
C9orf72, GRIN2B, ATXN7, MT-ND2, FGF9, ATXN1, ATP8A2, TUSC3, SLC20A2, MT-ND6, TAF1, DYSF, FRRS1L, PLA2G6, TECR, PDE10A, DCPS, IRAK1BP1, ATXN3, MECP2, PGAP1, GABRA2, NAXD, CNTNAP2, MT-ATP6,
NGLY1, KCNA5, SURF1, TARDBP, SLC6A8, GRIA4, TSEN34, CACNA1A, ZC3H14, MT-ND3, EDC3, DPYSL5, SEPSECS, PANK2, WARS2, MT-ND5, ACAT2, SST, RNF216, CLCN3, CXCL9, TRAPPC11, TSEN2, FERRY3, TBP,
LMAN2L, ERCC4, IGLON5, FOXG1, ALG13, CXCL10, CP, KCNMA1, GM2A, RHOBTB2, GRIK2, CLCN4, KCNA6, PRODH, KMT2B, DHX30, PDGFB, MBOAT7, ST3GAL3, ATXN10, ARSA, AARS1, NDUFS2, HLA-DQB1, B3GALNT2,
EZR, NKX2-1, LGI1, MICU1, FMN2, PRRT2, FBXO31, CSTB, SLC6A3, TREM2, FTL, CACNA2D2, NDUFB8, FXN, HLA-DRB1, MT-ND1, NSUN2, PRSS12, AFP, DRD3, HLA-A, ATXN2, NDUFAF3, SLC16A2, PDGFRB,
DPP6, TRAPPC9, MED23, GRIN1, MED25, TNIK, PITX3, PUM1, VPS13A, ATP7A, TYROBP
